# Sp1 (trans-acting transcription factor 1)

Organism: Mus musculus
Source: ChIP-Atlas target genes
Method: ChIP-seq peaks within 1 kb of the transcription start site, averaged over public experiments; at most 1,000 genes are listed

Genes ranked by mean peak score (1000):
Calcoco1 Ube2b Gatad2a Ccdc85c Cenpu Plag1 Zdhhc20 Ist1 Fam20b Tmem87b Dynlt1b Usp12 Mtch1 Rbx1 Ppp2r3a Fmnl3 Pim1 Mien1 Wdr59 Prpf40b Acly Map2k4 Chaf1b Usp35 Kctd21
Rassf8 Paqr3 Ctnnb1 Tmem65 Metap1 Tpst2 Dop1b Nkd1 Aspscr1 Cdc42se2 Celf6 Pcgf5 Fam193a Xpr1 Kmt2a Dynll1 Agrn Tmem131 Rfx2 Gxylt1 Acsl1 Por Abhd2 Mapk8 Rnaset2b
Vkorc1l1 Angel1 Fbxo48 Slc35e1 Rnaset2a Smurf2 Prpsap2 Spryd7 Usp25 Vps4a Ripk2 Cyth1 Nabp1 Aacs Ppp1ccb Ubr5 Ppp1cc Sp1 Rab22a Fbxo11 Sntb2 Rbfa Kremen1 Klhl36 Ankrd50
Ccdc112 Fzd5 Raly Senp8 Myo9a Sqle Ulk1 Rnf149 Baiap2 Prex1 Mtrf1l Fzr1 C9orf72 Cpt2 Arhgap33 Twf1 Sertad2 Hs6st1 Osbpl8 Frmd6 Taok3 Elmo2 Qtman Ccdc107 Bltp2
Bcl9 9430038I01Rik Mex3d Paxip1 Pgpep1 Nxt1 Gpatch8 Ctnnbip1 Ern1 Gdpgp1 Cib1 Phf10 Slc25a15 Myo6 Atp9b Ddx59 Cyp46a1 Phf13 Svbp Uba6 Copg2 Ebag9 Il17d Slc19a2 Znrf3
Bzw2 Ankmy2 Abca5 Tmem53 Armh1 Man1c1 Mex3c Cep295 Tpmt Kdm1b Psmg1 Zfpm1 Azin2 Golm2 Slc39a3 Wdr20 Eif3j2 Eif3j1 Ginm1 Rab3d Sugt1 Caprin2 Cbfa2t2 Pxn Cyb5r3
Otulin Vps26a Limk1 Rfx1 Mettl2 Mbd2 Pex5 Srebf2 Zfp654 Cggbp1 Tmed7 Eif1a Atxn7l3 B4galt5 Psen2 Sanbr Tbc1d1 Plekho2 Heca Wwox Atg12 Ap3s1 Ctr9 Larp1b Rab3ip
Mafk Ppfibp1 Pak2 Mmd Orai1 Clic4 Snx25 Itprid2 Slc22a5 R3hcc1l Bach1 Atp7b Alg11 Afg3l2 Eloa H2az2 Aktip Golga5 Saraf Siral2 Fam241a Dock9 Dgke Dnaja2 Adss
Napepld Arhgap29 2310022B05Rik Fbh1 Ankrd16 Rab11fip1 Myo9b Haus8 Snx8 Tob1 Grb2 Setmar Rrbp1 Brf1 Pabpc1 Srm Cers5 Rab40c Add1 Mtmr12 H3f3a Ccdc14 Wasl Ccm2 Trappc2l
Galns Amz2 Pknox1 Rc3h1 Pkd1 Atp1b3 Srr Smg6 Setd3 Ccnk Usp3 Rab4b Fnip1 Pgbd5 Sun1 Abhd17a Anapc4 Chmp5 Bag1 Gins2 Usp28 Specc1l Npc2 Isca2 Tuft1
Pex10 Acer2 Morc3 Pip4k2b Zmynd19 Tom1 Wnk1 Cyrib Ccser2 Faap100 Dazap2 Get4 Xylt2 Hmgn1 Hpcal1 Ep400 5031439G07Rik Nfyb Ing5 Rbbp6 Xpc Lsm3 Pofut2 Marchf2 Lims1
Nemp1 Usp31 Pmm1 AW549877 Vamp3 Pkp2 Ccsap Mettl1 Eef1akmt3 Nub1 Gigyf2 Rab28 Slc17a5 Spsb1 Tex2 Smpd3 Als2 H3c14 Ola1 Bnip3 Med16 Cfap20 Ccdc9 Tbc1d14 Sipa1l2
Phf20 Etfrf1 Dnai7 Odc1 Rassf3 Tspan17 Crebrf Zfp706 Micu1 Cep131 Rmnd5a Camta1 Cnnm2 Atl2 Tle4 Nr2c2 Rell1 Eea1 Rad23b Skic2 Nelfe Itsn1 Cryzl1 Foxo6 Eif4ebp2
Slc8b1 Snx2 Rita1 Ddx54 Ap2a1 Sgtb Nln Akirin1 Spcs3 Fam76a Marchf3 Reep6 Pcsk4 6430548M08Rik Sh2b3 2410002F23Rik Tef Ahcyl1 Sptbn4 Idh1 Avl9 Tpt1 Pdp1 Pwwp3a Capzb
Hddc2 Zbtb18 Camsap1 Ccne1 Stau1 Diablo Canx Fbxo33 Slain2 Kctd9 Cdca2 Nbeal1 Tnfaip8 Ifrd1 Agl Slc25a28 Gm2a Hapstr1 Gpbp1 Pnkd Ogfod3 Hexd Tmem192 Fam220a Zfp664
Ccdc92 Tsga10 Slc38a10 Pdxdc1 Mpv17l Zfp41 Ahsa2 Pdik1l Tmem60 Phtf2 Sec23a Abcf1 Tmem123 Paip2b Trim37 Hspa2 Yars1 S100pbp Rtraf Plekhf2 Ifrd2 Pole4 Mysm1 Degs1 Tmem170
Plrg1 Esd Rrm2b Wipi1 Susd6 Gpr155 Fbxo31 Mapk9 Pten Ttbk2 Pnrc1 Ptpn4 Arf1 Mrpl38 Lsm14b Garnl3 Prc1 Mxi1 Actr2 H3c15 Chlsn Wipi2 Vmac Ndufa11 Rcl1
Rpap2 Glmn Kdm4b Prrc2a Arl4a Sfxn2 Arl3 Pcif1 Cd164 Timeless Asph Zmym2 Styx Setd1a Tigd5 Eef1d Add3 Slc44a2 Sec63 Trp53bp2 Slc30a1 Map2k1 Sp2 Mapk6 Fdft1
Mlf2 Per3 Arid3b Rapgef6 Nphp3 Adpgk Gga1 Primpol Casp3 Ppara Cdc34 Lzts3 Twsg1 Mtfr1l Gpbp1l1 Zkscan6 Cdv3 Atp6v0c Myo1d Mprip Zfp143 Nudt14 Urb1 Zhx1 Slc41a1
Fem1c Ptbp1 Fbxo3 4931422A03Rik Iqgap1 Zbtb37 Fnbp1 Zfand1 Pdk1 Colgalt1 Gk5 Atp11b Ankrd6 Tbc1d23 Slc72a1 Inpp5a Rfxank Mef2bl Borcs8 Psma2 Mrpl32 Mcfd2 Supt4a Gm27021 Emc8
Cox4i1 Trim3 Ndel1 Cnpy3 Tagap1 Zbtb35 Arfgap3 Tmem97 Rps19 Prxl2c Pitpnb Gle1 Jund Eepd1 Gtf2a1 Dok4 Hyou1 Lss Rps12 Brpf1 Kpna3 Orc4 Mbd5 Ccnt2 Ppp2r5c
Xxylt1 Gid4 4921524J17Rik Usp33 Dnpep Cplane1 Uqcrq Rtf1 Ddhd1 Slc12a4 Cltc Plcg1 Ddx50 Ipo5 Cirbp Epb41l2 Arih1 Smarca5 Kazn Rffl Bicdl1 Mxd1 Rhbdf2 Ctnnal1 Trim36
Msmo1 Pikfyve Sik2 Pias4 Spata33 Chmp1a Nup107 Mvk Mmab Cep72 Tspan4 Polr2l Ninj1 Zbed4 Lrrc42 Ift25 Ikzf5 Acadsb Ppfia1 Vav2 Iffo2 Pdpk1 Cmc2 Cenpn Dgat2
Ppif Erdr1x Ano10 Pcyt2 Ppm1g Dstn H2ac18 Grk6 Tdrd7 Spidr G3bp2 Dusp5 Fzd7 Drap1 AI837181 Mcu Wdfy2 Tmem220 Mark4 Fkbp5 Pkn2 Tmem126b Adh5 Uap1 Rnft1
Agps Fbrsl1 Rps6ka2 Maco1 Zfp639 Vps37c Rab14 Sh3glb1 Rab39a Plbd2 Zmym5 Nmt2 Ctps1 Plxnd1 Mxd3 Zfp318 Sesn1 Akip1 Mturn Sp4 Gatd3a Spop Zyg11b Cyth2 Taf9
Rad17 Ak6 Skic8 Rfk Slc4a7 Tmem19 Ypel5 Specc1 Cadm4 Ppp3ca Prkab2 Eml4 Atad2 Tonsl Kctd6 Inpp5f Ercc2 Kctd5 Rnf38 Brat1 Strn Larp4b Sub1 Ppm1b Ywhag
Slc25a39 Zfp784 Exoc7 Elavl1 Cyp51 Slc29a3 Setx Erc1 Azin1 Blvrb Tpcn1 Drc10 Nup188 Dolk Rbm4b LOC114841036 Fkbp2 Scarb1 Scaper Stk32c Mtch2 Gpcpd1 Psmc6 Insig1 Rab8b
Pygo2 Ubtd2 Smg1 Kdelr2 Nampt Aldh9a1 Psmd12 Cap1 Marf1 Mad2l2 Aplp2 Rtn4 Rps6ka5 Chpt1 Usp15 Stxbp1 Oard1 Nfya Scyl1 Ldlrap1 Tle6 Tsnaxip1 Ranbp10 Pip5k1c Nt5dc3
Hsp90ab1 Ncapg2 Mkrn2 Pheta1 Glcci1 Zc3h13 Birc5 Mios Aph1c Usp38 Pibf1 Dis3 Kif16b Phc2 Cnep1r1 Aasdh Slc61a1 Glce Gins4 Saxo6 Tsc1 Usp20 BC005624 Daam1 Appl1
Socs5 Crocc Ube4b Nt5c3 Btg3 Dock6 Polr1d Lnx2 Pim3 Phb1 Atp6v1g1 Nsun6 Arl5b Sowahc Septin10 Cfap410 Nhsl3 Kif17 Cyld Atxn3 Tbc1d10a Bin3 Mrps24 Etnk2 Herc4
Tma16 Ergic3 6430550D23Rik Ikbip Apaf1 Rap1gap Rmp64 Pgrmc2 Rnf166 Ctu2 Pop7 Impa2 Inpp4a Dag1 Adam10 Rcor1 Ntmt1 Cops6 Ppp4r4 Tent4b Sft2d2 Uso1 Polr3h Cmtm6 Smurf1
Stk40 Rps6ka1 Ube2d3 Gltp Dennd4c Cenpm Snx21 Fam234a Zfand5 Fancc Tvp23b Gga2 Ugp2 Flywch1 Mief1 Snx17 Eif2b4 Opn3 Tatdn2 Numbl Lap3 Wwc2 Matcap2 Bltp1 Samd4b
Syncrip Ppp2r5a Mtdh Ccdc186 Sel1l Pih1d1 Aldh16a1 Parp11 Gpx4 Homer3 Shb Acaa2 Acvr2b Zswim4 Pkm Dact3 Rab10 Tmem59 Tceanc2 Ppia Ehmt1 Cep85 Wwp1 Nol6 Ralgapa2
Pycr3 Mib2 Gm527 Med6 Immp2l Klf11 Acss2 Cep43 Eif1ad Banf1 Sin3b Fam107b Tram2 Sar1a Trim24 Gcdh Csgalnact2 Mtmr14 Trappc9 Ubtd1 Pdcl3 Rnf138 Vcl Tmem94 Abcb9
Usp32 Spring1 Rnft2 Tmem170b Mis12 Derl2 Bri3 Sympk Foxa3 Banp Tmem245 Pogk Pcgf3 Rnf19a Ddb2 Slc25a25 Lonp1 Catsperd Polr2a Pard6b Me2 Tmem50b Ilrun Afap1 Rab5b
Eps15 Tbc1d13 Katna1 Gna12 Gatad1 Kat6b Bbln Msh3 Dhfr Pnpla8 Zfp277 Dock4 Aco1 Mknk1 Fth1 Lipe Mafa Birc6 Higd1a Tspan14 Tmsb10 Pias1 Clptm1 Slc18a1 Atp6v1b2
Lamc1 Osgin2 Nlk Tgif2 Cic Rmi2 Srpra Foxred1 Tbl2 Zfand6 Xrcc6 Ptpn12 Desi1 Fam177a2 Fam177a Zfand4 Ssh2 Fam53a Zfp868 Stx6 Uri1 Dcp2 Nap1l4 Rngtt Prdm4
Smarcd2 Smyd4 Rpa1 Dgcr2 Ing2 Fhip2a Bclaf1 Ptbp3 H2ac19 Hspe1 Hspd1 Tmem63b Rbm38 Mrpl14 Taf4 Prkar1b Pi4k2b Wdr41 Dennd4a Srsf2 Cdkn3 Slc5a3 Otud7b Mrps6 Ttyh3
Klhl5 Mfsd11 Pwwp2a Kansl1l Yif1b Selenoi Ppp1r13b Tars3 Mon2 Oaz2 Zfp746 Tkt Tesk2 Snap29 Pi4ka Abtb1 Ypel2 Cnot4 Dnaaf5 Ttc4 Sec16a Asb1 Pcca Pdlim5 Csnk1d
Trp53i13 Zfp217 Slc7a5 Tcf3 Armc5 Zfp696 Cdk5rap3 Wdr91 Smc3 Stk3 Tgfbrap1 Tcf19 Cchcr1 Ablim2 Atxn2l Mier1 Malt1 G3bp1 Mnd1 Med26 Afg2a Nudt6 Klf16 Srebf1 Galnt2
